Organism: Homo sapiens
Source: Harmonizome dataset HMDB Metabolites of Enzymes
Set type: metabolite
Association: protein-metabolite associations by manual literature curation
Measurement: association by literature curation

Genes (34):
APOA1 APOA4 APOA5 APOB APOC3 APOE CD36 CEL CES1 CETP CPT1A CPT1B CPT2 DGAT1 DGAT2 LIPA LIPC LIPE LIPF LIPG LPL MGLL MOGAT1 MOGAT2 MOGAT3
MTTP P4HB PLB1 PNLIP PNLIPRP1 PNLIPRP2 PNPLA3 PNPLA4 SLC27A1

Gene set: TG(20:5(5Z,8Z,11Z,14Z,17Z)/22:5(4Z,7Z,10Z,13Z,16Z)/20:5(5Z,8Z,11Z,14Z,17Z))
Link: http://www.hmdb.ca/metabolites/HMDB55773
